P-type proton-exporting transporter activity
Candida albicans SC5314, Gene Ontology annotations

Enables the transfer of protons from one side of a membrane to the other according to the reaction: ATP + H2O + H+(in) = ADP + phosphate + H+(out). These transporters use a phosphorylative mechanism, which have a phosphorylated intermediate state during the ion transport cycle.

Identifier: GO:0008553
Synonyms: hydrogen exporting ATPase activity, phosphorylative mechanism; proton-transporting ATPase activity
Parent terms: is a proton transmembrane transporter activity; is a P-type ion transporter activity; is a ATPase-coupled monoatomic cation transmembrane transporter activity
Aspect: molecular function
Evidence codes: IBA biological aspect of ancestor; IDA direct assay

Genes annotated directly (1):
- PMA1 (H(+)-exporting P2-type ATPase): enables, IDA PMID:1834633; IDA PMID:8366041; IDA PMID:10502688; IBA
